# NONHSAG018197

Organism: Homo sapiens
Source: miEAA, NPInter mature

microRNAs (2):
- hsa-miR-335-3p
- hsa-miR-6893-3p
